# NFIX (nuclear factor I X)

Organism: Homo sapiens
Source: ChEA3 tissue library, all tissues
Content: genes co-expressed with the factor in samples of this tissue

Co-expressed genes (300):
ATN1, NFIC, MTSS2, ZCCHC24, MAP4, PCDHGC3, ZBTB47, THRA, NDRG2, TOM1L2, PKD1, MTCL2, NACC2, ABCA2, TIMP2, PLXNB3, SKI, DAAM2, LRP1, SHISA4, PIP5K1C, FOLH1, FAM168A, NCOR2, CLIP2,
CTIF, HSPB6, LTBP3, ZC3H7B, PLEKHB1, DNAJB2, CDC42BPB, LYNX1, TEF, ARHGAP35, SYNPO, ZNF358, GPRC5B, NFE2L1, KIF1C, SLC25A23, ARHGEF17, COL16A1, ZBTB4, NDST1, DAB2IP, PRUNE2, PRKACA, FGFRL1, MLLT1,
MPRIP, ARHGEF25, RNF187, ACAP3, NUMA1, TNPO2, ADGRA2, PHLDB1, COL6A1, HIPK2, MEGF8, TNS2, BTBD2, MAPK8IP1, USP54, ADD1, MXRA8, KCNJ10, CAMTA2, RAB5B, SCARA3, EEF1A2, PDGFRB, BCL2L2, SPOCK1,
MINK1, ATP2A2, ZHX3, CIC, CNOT12, NETO1, STEAP2, GABBR1, LAMB2, ATP1A2, ASPNAT, ZER1, GPC1, MAP1A, THY1, SETD7, HDLBP, MRC2, CD81, TNS1, CNTNAP1, SCAF1, SCN4B, FBLN2, CARNS1,
EHD2, EFEMP2, DVL3, IQSEC2, DLG4, SELENON, TAOK2, APP, SOX8, COL6A2, AQP4, ANGPTL2, SPTAN1, ADORA1, NRXN2, SPEG, GFAP, GDI1, HCN2, TNK2, CADM4, TPM2, PRRC2B, CSRP1, NLGN2,
PRRC2A, AGPAT3, FAM168B, RPS6KA2, TPPP, PRRX1, OGDH, ABHD2, CLIP3, DKK3, SH3PXD2A, ADGRB2, SORBS3, LRIG1, TBC1D9B, ERGIC1, EVC, KLC2, CAMKK2, DVL1, COBL, MTURN, TLE5, HTRA1, MYO1C,
MAPRE3, NCDN, DYNLL2, CERCAM, PACS2, SSC5D, PTMS, RUSC2, ABL1, GAS2L1, CADM3, RAB11FIP5, GNB1, SBF1, FAIM2, PTPN23, SPTBN2, KCNJ9, RP11-958N24.1, SPTBN4, NXPH3, CD248, CENPB, OLIG1, PTGDS,
GRINA, LGI3, AIDA, KCNIP3, PAQR6, SASH1, PTPA, NCS1, TUBB4A, MXD4, VASN, CRYAB, SCN1B, IL17D, ATP1B2, OLFM2, ADGRL1, RERE, FYCO1, CTSF, PCDHGC5, LPAR1, GAS6, ADAM33, KANK2,
TSPAN9, DCAF6, BIN1, SLIT3, PLEKHM2, NR1D1, MAPK8IP3, NCAM2, PPFIA4, PKD1P1, EMILIN1, PRR12, PCDHGA12, CAPNS1, CUEDC1, EPB41L1, PODN, HOXB13, YWHAG, PCOLCE, CRTC1, C1R, KLF9, AQP1, GAS7,
LTBP4, SNTA1, FXYD1, CYTH3, CPLX1, SEPTIN5, DNM1, PIK3R2, RALGDS, MEF2D, PTPRS, LTBP2, CHD3, ENDOD1, CALM3, GRB10, MMP2, KIF1A, MYO18A, HECTD4, LRP3, BGN, LOXL1, TBX3, CYB5R3,
ISLR, SYNM, RAI1, ATP2B2, PHYHIP, SIN3B, WBP2, WDTC1, TOLLIP, SDC3, SPATA20, SLC22A17, ARHGEF37, GNAO1, CRAT, PACSIN1, CORO6, FGF1, BRSK1, ABR, MFN2, SORBS1, EPAS1, CORO2B, NBL1,
GRIN1, GNA11, DCTN1, GIT1, PMP2, NFASC, STX1B, PI4KA, DDR2, PDZD4, CLSTN3, FHL1, CEP170B, RUSF1, ATP1A3, AR, ARHGAP21, MAP7D1, TNRC18, DIRAS1, ZNF865, CAMK2B, BACE1, MAP3K10, GRIN2C
